Organism: Mus musculus
Source: miEAA, miRBase Seed family mature

microRNAs (1):
mmu-miR-466h-3p

microRNA set: ACGCACG
